GO term: succinyl-CoA biosynthetic process
Species: Rattus norvegicus
Database: Gene Ontology annotations
Description: The chemical reactions and pathways resulting in the formation of succinyl-CoA.
Identifier: GO:1901290
Synonyms: succinyl-CoA anabolism; succinyl-CoA biosynthesis; succinyl-CoA formation; succinyl-CoA synthesis
Parent terms: is a succinyl-CoA metabolic process; is a acyl-CoA biosynthetic process
Child terms with annotated genes: 2-oxoglutarate decarboxylation to succinyl-CoA (3)
Aspect: biological process
Evidence codes: IEA electronic annotation; ISO sequence orthology

Genes annotated directly (3):
- Mmut (methylmalonyl-CoA mutase): involved in, IEA; ISO
- Mcee (methylmalonyl CoA epimerase): involved in, ISO
- Pcca (propionyl-CoA carboxylase subunit alpha): involved in, ISO

Further genes annotated to more specific terms (3):
- Dld (dihydrolipoamide dehydrogenase)
- Dlst (dihydrolipoamide S-succinyltransferase)
- Ogdh (oxoglutarate dehydrogenase)
